Organism: Homo sapiens
Source: GenCC gene-disease validity submissions

Genes (1):
- PDGFB (platelet derived growth factor subunit B): moderate (autosomal dominant, Ambry Genetics); strong (autosomal dominant, Genomics England PanelApp); strong (autosomal dominant, Labcorp Genetics (formerly Invitae)) PMID:23913003 PMID:24518837; strong (autosomal dominant, PanelApp Australia) PMID:23913003 PMID:30609140

Disease: basal ganglia calcification, idiopathic, 5
Identifier: MONDO:0014204
